Regulator: Maf (MAF bZIP transcription factor)
Species: Mus musculus
Database: RegNetwork

Targets (8):
Ahr, Il12rb1, Il17a, Il17f, Il1r1, Nfe2l2, Pax6, Rorc
